Gene set: PMC10985004__F5
Species: Homo sapiens
Database: Harmonizome dataset PFOCR Pathway Figure Associations 2024
Description: Construction of signaling pathway between DEPs (Pathway Figure Optical Character Recognition, )
Study: PMC10985004
Link: https://pfocr.wikipathways.org/figures/PMC10985004__F5.html
Set type: pathway
Association: protein-pathway associations extracted from figures in published literature
Measurement: association by literature curation

Genes (30):
ACADSB, ACAT2, AKT1, ALOX12, ASNS, ASRGL1, CCDC39, CREB1, CREM, CYC1, DNAAF1, DNALI1, FABP9, GPX4, HMGB1, HSPA1A, HSPB1, HSPE1, LMNA, MACF1, MTOR, PPARG, RAB21, RSPH9, SMCP,
SOD2, STAT1, TGFB1, TRPM8, VDAC1
